# Short Photoreceptor Outer Segment MP:0008587

Organism: Mus musculus
Source: Enrichr library MGI Mammalian Phenotype Level 4 2024
Set type: genes associated with a phenotype
Resource: http://www.informatics.jax.org/

Genes (59):
- Oat (ornithine aminotransferase)
- Rs1 (retinoschisis (X-linked, juvenile) 1 (human))
- Syne2 (spectrin repeat containing, nuclear envelope 2)
- Rp1l1 (retinitis pigmentosa 1 homolog like 1)
- Rpe65 (retinal pigment epithelium 65)
- Ptpn6 (protein tyrosine phosphatase, non-receptor type 6)
- Asrgl1 (asparaginase like 1)
- Agpat3 (1-acylglycerol-3-phosphate O-acyltransferase 3)
- Atp1b2 (ATPase, Na+/K+ transporting, beta 2 polypeptide)
- Bsg (basigin)
- Ppargc1a (peroxisome proliferative activated receptor, gamma, coactivator 1 alpha)
- C1qtnf5 (C1q and tumor necrosis factor related protein 5)
- Prph2 (peripherin 2)
- Cep78 (centrosomal protein 78)
- Kcnb1 (potassium voltage gated channel, Shab-related subfamily, member 1)
- Stra6 (stimulated by retinoic acid gene 6)
- Whrn (whirlin)
- Nrl (neural retina leucine zipper gene)
- Mtnr1a (melatonin receptor 1A)
- Slc4a7 (solute carrier family 4, sodium bicarbonate cotransporter, member 7)
- Saxo6 (stabilizer of axonemal microtubules 6)
- Lamb2 (laminin, beta 2)
- Atxn7 (ataxin 7)
- Rbp3 (retinol binding protein 3, interstitial)
- Mef2d (myocyte enhancer factor 2D)
- Lztfl1 (leucine zipper transcription factor-like 1)
- Crb1 (crumbs family member 1, photoreceptor morphogenesis associated)
- Slc7a14 (solute carrier family 7 (cationic amino acid transporter, y+ system), member 14)
- Rpgr (retinitis pigmentosa GTPase regulator)
- Gngt1 (guanine nucleotide binding protein (G protein), gamma transducing activity polypeptide 1)
- Kcnv2 (potassium channel, subfamily V, member 2)
- Guca1a (guanylate cyclase activator 1a (retina))
- Cfap418 (cilia and flagella associated protein 418)
- Cln8 (CLN8 transmembrane ER and ERGIC protein)
- Lca5 (Leber congenital amaurosis 5 (human))
- Rbp4 (retinol binding protein 4, plasma)
- Chm (CHM Rab escort protein)
- Irs2 (insulin receptor substrate 2)
- Mfsd2a (MFSD2 lysolipid transporter A, lysophospholipid)
- Cx3cr1 (C-X3-C motif chemokine receptor 1)
- Naglu (alpha-N-acetylglucosaminidase (Sanfilippo disease IIIB))
- Rp1 (retinitis pigmentosa 1 (human))
- Rom1 (rod outer segment membrane protein 1)
- Atp8a2 (ATPase, aminophospholipid transporter-like, class I, type 8A, member 2)
- Sdccag8 (serologically defined colon cancer antigen 8)
- Fam151b (family with sequence similarity 151, member B)
- Lrat (lecithin-retinol acyltransferase (phosphatidylcholine-retinol-O-acyltransferase))
- Ush2a (usherin)
- Rab28 (RAB28, member RAS oncogene family)
- Arsg (arylsulfatase G)
- Pfdn5 (prefoldin 5)
- Prom1 (prominin 1)
- Nr2e3 (nuclear receptor subfamily 2, group E, member 3)
- Pcare (photoreceptor cilium actin regulator)
- Rho (rhodopsin)
- Pde6a (phosphodiesterase 6A, cGMP-specific, rod, alpha)
- Fscn2 (fascin actin-bundling protein 2)
- Tulp1 (TUB like protein 1)
- Msi1 (musashi RNA-binding protein 1)
